Transcription factor: ZNF626 (zinc finger protein 626)
Species: Homo sapiens
Database: ChEA3 tissue library, brain
Content: genes co-expressed with the factor in samples of this tissue

Co-expressed genes (300):
STX8P1, RP4-687K1.2, INTS6, CLN5, RBM17P3, MMS22L, OR13C1P, OCLN, CHD9, SLFN12L, ALPK1, REXO1L1P, TCF23, RP11-3K24.1, KCNE4, ARID2, PPP6R3, CFAP69, NOSTRIN, UGT2A1, DOCK11, RDH16, ACSM2A, PHIP, AF131215.1,
ZBTB10, CENPF, ENTPD1, LDHAL6CP, STRN3, TLK1, GALR1, RP11-646I6.3, EIF4E, NXNL2, PTBP2, LRRC37A14P, CTD-2554C21.2, RP11-307A17.2, ZNF566, RP11-749H20.3, CYSLTR1, LINC02898, PCMTD1, INSL6, RP11-507D14.4, RP1-76C18.1, ASPM, HTN1, RIN2,
LLNLF-191C12.1, ZC3H11D, KLRD1, PPIP5K2, OLA1P3, NIBAN3, RANBP17, HTN3, AEBP2, RP11-484L7.2, DDX10P1, IYD, CEP192, TMEM212, MGAT4C, UGGT2, ASB3, CAPS2, ANP32E, PDK1, CABP4, ANKRD10, THUMPD1, PAN3, AL023806.1,
ADGRD2, C4orf36, NPHP3, SPATA6L, IKZF3, ARHGAP15, RP13-395E19.4, LCLAT1, TECRL, PDE6A, PCDHGA8, NHSL1, KCNA7, RP11-568K15.1, RP11-153M7.3, PCBD2, FCF1P2, PROX2, AC011043.1, SLC30A2, CCDC122, GADL1, CCDC73, TOGARAM2, ASTN2,
SCART1, FAM171B, RP5-1000K24.2, UGT1A1, AL365202.1, SRSF6, TFAP2C, TIGD1, AMD1P4, RASEF, PCDHA4, KYNU, RP11-124L9.2, GABPB2, LRRC10, TRA2A, EYS, SYNE2, PARP15, TCAF2, AKR1B15, SLC35F5, SULT1B1, CTCFL, ALG10B,
ATP10B, RP11-386I23.1, DAAM1, ETNK1, KCNK6, KIF14, MYLK3, TNFRSF9, ZNF121, FBXO48, CA5A, EFCAB3, ZNF969P, KIR3DX1, AP002962.1, CTB-51E13.1, DPH6, SRSF3, TPH2, TRAPPC3L, GGT6, ZNF471, SLC25A16, ZNF665, NMNAT1,
C18orf54, CCDC18, TMEM236, TMEM182, DELEC1, MTPAP, F2RL3, CCDC150, CSNK1A1, RPS6KA5, RP11-382J24.2, OR51H1, TNRC6B, PRDM14, BCL11A, ACSM2B, ZNF562, SIGLEC10, MTCYBP14, ERVW-1, POTEC, TPTEP1, NEIL3, ZNF772, TOB1,
SHISA9, TMEM154, PON3, ZBTB20, PTGIR, G2E3, RP11-113D6.10, BAZ2B, RP11-762H8.2, GTF2IP7, RP11-453N18.1, TIMM23B, RAD51AP1, TMEM68, PUS7L, ZNF615, PTPN7, HCAR1, RP11-801G16.2, CRLF3, RTKN2, ORC4, ZPBP2, STK17B, WDPCP,
CRX, CCDC200, NBPF9, SLC35A3, DMXL1, SLF1, CTD-2301A4.3, TOR1AIP2, HTRA4, OR1J1, CASP2, MARCKSL1P2, BARD1, NANOG, ZNF519, ZNF286A, GRM6, VNN3P, SHISAL2A, NECTIN4, SKIL, MED17, KIF20B, CYP3A5, HSD17B2,
SH2D3A, ZNF638, ZNF793, ZNF284, CRACR2A, ZNF292, C8orf34, SPTLC3, FILIP1, AASS, BUB1, MRPL42, SREK1, XAF1, EVI5, RP3-363L9.1, CCDC169, KLHL24, CTC-421K24.1, MYCBPAP, SNRPGP10, FOXG1, RGPD5, CA5B, SSR1,
ABCC9, TEX9, IFT88, RP11-350G8.4, CYP4A22, ACKR2, EPPIN, RP11-583F24.7, WTAP, CCDC125, SLC5A1, CFTR, NR2E1, SLC25A45, KANSL1L, SOX4, NDUFA9P1, CCDC175, MEIOC, SAR1A, ZNF624, MEIS3P2, KMT2E, SERPINA10, RP11-10O17.1,
CASP14, ANKRD36C, OR3D1P, AC008072.1, FRK, CNOT2, PGBD4, UBE2Q2P2, AC109486.1, CENPE, TBC1D8B, BAG4, CYSLTR2, SEC14L3, RP11-466J24.1, SACK1F, IGDCC4, N4BP2L2, RP11-204E4.4, XKR5, POU2AF1, SLC22A25, MORC4, MIER1, IFNA5
